# adult Drosulfakinin MP1 neuron

Organism: Drosophila melanogaster
Source: Alliance of Genome Resources curated wild-type expression

Adult neuron that secretes Drosulfakinin and is found in a cluster of two cells close to the midline in the posterior medial protocerebrum (Nichols and Lim, 1996; Namiki et al., 2018; Wu et al., 2019; Bates et al., 2026). It also expresses fruitless and plays a role in mating behavior in both males and females, but it is not sexually dimorphic (Wu et al., 2019). There are two subtypes, both of which are descending neurons that arborize bilaterally in the lateral protocerebrum and subesophageal zone, but differ in whether they innervate the optic lobe (Wu et al., 2019; Bates et al., 2026).

Genes expressed here (2):
- Dsk (Drosulfakinin): (adult stage, in situ reporter) PMID:18365028; (adult stage, in situ reporter) PMID:31628317
- fru (fruitless): (adult stage, in situ reporter) PMID:31628317

Identifier: FBbt:00051431
Synonyms: DSKMP1
Parent terms: is a fruitless expressing neuron; is a descending neuron of the posterior brain; is a adult Drosulfakinin neuron; is a adult peptidergic neuron
Child terms with annotated genes: adult Drosulfakinin MP1a neuron (1); adult Drosulfakinin MP1b neuron (1)
